Gene list: Amenorrhea
Species: Homo sapiens
Database: Enrichr library Jensen DISEASES
Set type: genes associated with a disease
Resource: http://diseases.jensenlab.org/

Genes (53):
- AMH (anti-Mullerian hormone)
- BGLAP (bone gamma-carboxyglutamate protein)
- BMP15 (bone morphogenetic protein 15)
- CD3E (CD3 epsilon subunit of T-cell receptor complex)
- CNOT10 (CCR4-NOT transcription complex subunit 10)
- CRH (corticotropin releasing hormone)
- CSH1 (chorionic somatomammotropin hormone 1)
- CSH2 (chorionic somatomammotropin hormone 2)
- CYP17A1 (cytochrome P450 family 17 subfamily A member 1)
- DMRT2 (doublesex and mab-3 related transcription factor 2)
- EXO5 (exonuclease 5)
- FHL2 (four and a half LIM domains 2)
- FMR1 (fragile X messenger ribonucleoprotein 1)
- FOXL2 (forkhead box L2)
- FSHR (follicle stimulating hormone receptor)
- GBP4 (guanylate binding protein 4)
- GDF9 (growth differentiation factor 9)
- GHRL (ghrelin and obestatin prepropeptide)
- GNRH1 (gonadotropin releasing hormone 1)
- GNRHR (gonadotropin releasing hormone receptor)
- HCG21 (HLA complex group 21)
- HCG4 (HLA complex group 4)
- HSD17B3 (hydroxysteroid 17-beta dehydrogenase 3)
- IGF1 (insulin like growth factor 1)
- INS (insulin)
- KISS1 (KiSS-1 metastasis suppressor)
- KISS1R (KISS1 receptor)
- LEP (leptin)
- LHCGR (luteinizing hormone/choriogonadotropin receptor)
- MEIG1 (meiosis/spermiogenesis associated 1)
- NOBOX (NOBOX oogenesis homeobox)
- NR0B1 (nuclear receptor subfamily 0 group B member 1)
- NR5A1 (nuclear receptor subfamily 5 group A member 1)
- NXF5 (nuclear RNA export factor 5)
- OR1F1 (olfactory receptor family 1 subfamily F member 1)
- OTULINL (OTU deubiquitinase with linear linkage specificity like)
- OXT (oxytocin/neurophysin I prepropeptide)
- PGR (progesterone receptor)
- PNN (pinin, desmosome associated protein)
- POMC (proopiomelanocortin)
- PRL (prolactin)
- PRLR (prolactin receptor)
- PTER (phosphotriesterase related)
- RFPL4A (ret finger protein like 4A)
- RPL24 (ribosomal protein L24)
- SHBG (sex hormone binding globulin)
- SOHLH1 (spermatogenesis and oogenesis specific basic helix-loop-helix 1)
- SRY (sex determining region Y)
- SULT2A1 (sulfotransferase family 2A member 1)
- TRH (thyrotropin releasing hormone)
- WNT4 (Wnt family member 4)
- ZNF200 (zinc finger protein 200)
- ZNF205 (zinc finger protein 205)
